E2F8 (E2F transcription factor 8) (part 4 of 4)
Homo sapiens, TFLink, small- and large-scale evidence

Targets, continued:
ZNF99 GNAQ NACAD FGF5 LCMT1 COG1 NCOA4 TFRC SF3B4 SAMHD1 TMEM250 CHL1 GAN LARGE1 GATA6 DENND6A TTC17 FOXRED1 DNAAF5 C17orf100 EIF4EBP3 ARHGAP20 HSF4 NIF3L1 TTC13
CAPRIN2 ATG2B FLT4 IRS1 MCAT MRPL10 PPT2 SEC16A SCD RUBCNL MON1A XKR7 ZNF589 TRIM13 NAA35 ARHGAP26 PITPNM1 MISP EDN2 NFKBID WARS1 TANGO2 PRRG2 COX11 KCNN3
RAB31 TOR3A STRN4 GALE NSMCE2 RAD54B IL10RB UPF3B CHD4 MN1 GDI2 NUDT18 TTLL8 AGK RPSA GRHPR DHRS3 FBXO22 ZKSCAN3 TARBP2 PLSCR1 PRMT3 ZNF544 USP10 PRODH2
DDX24 NDFIP2 UBE3C CEACAM7 TTC21A NRG4 C2orf81 USP14 ZFR HMGB1 EEF1AKMT4-ECE2 LRP12 NR6A1 WASHC5 MISP3 FOXI3 AMN1 CLINT1 WTAP HIVEP2 MMP24OS SETBP1 TPT1 NDUFA11 FOXR1
ZCCHC8 CENPC C2 CEACAM8 FBXO21 CCDC167 MFAP3L PYGL TIMMDC1 SUPT20H DIAPH1 KBTBD8 TNS1 POLR1B REG4 TRAV8-6 TMEM71 SLC35A5 IBA57 NOP53 ZNF283 NUP153 DIDO1 ATR MRPL4
LMTK3 POMK EIF4A2 INTS14 TMC8 RAD21L1 DNAH6 SLC24A3 N4BP2L2 RTL8C FUS SSBP3 PHF13 PATL1 CCDC150 LIG3 MORN4 POLR3F DRAM1 ZAR1L NETO2 PRLHR ANXA7 SYNCRIP COPS7B
S100A9 EML5 TAGLN SLC7A8 TRMT2A C8orf34 SIGLECL1 IL17B CSTF3 TTC5 CRISPLD1 FBXW8 SSBP4 SEPTIN11 HSPB6 FURIN ZNF606 RFWD3 RAB37 ZNF562 COQ8B SACM1L EVX1 TBC1D9B REEP6
CENATAC CCZ1B PUS3 GOLGA8A MC1R GRHL2 PYCR1 PPT1 SNCA LZIC SCYL1 CD276 ZIC2 LCMT2 CAB39 ENGASE GPAA1 ASPG PAX8 CDKL1 ART5 SEL1L TSHZ2 AMPD3 TRAPPC11
STARD4 GNAL HEXD CEBPG TLE2 AHSA2P SLC35H1 EIF2B4 FCF1 C6orf136 RFXANK ARPC4-TTLL3 C16orf46 VGF NAPSA MUC4 ARPC1A KHDRBS3 INAFM2 TP53I11 SDHAF4 SIGLEC12 PSD3 SYNC DLGAP5
CLDN15 RANGRF BCL11B PGRMC1 SRSF9 TPGS2 SLC38A4 COX15 KRTCAP3 PEX39 POGK SSTR5 KIF18A GM2A EPS8 TMEM179B MBD1 CUL4A DRD2 TRMT6 SSC4D TEDC2 BLOC1S6 RBM26 TRIM46
ST18 NANP CASKIN2 CENPE UMPS ATOX1 KRT19 CRYBG3 CDCA2 SDC1 NDFIP1 MAP7D3 USP6NL JRKL TEX55 TSHZ3 TFPI2 PPP1R11 TTF1 FHIP1B PCDH7 CIITA SEC23A FUNDC1 SENP2
NCAPG2 DPP9 ZFP1 PDLIM3 TMEM102 XRCC2 LYRM1 SYBU GDPD4 NOP14 SLC66A1LP PHLDB3 OTOF PLB1 OAS3 TTC3 TRIP13 SH3BGRL3 WDR93 TTC4 TLDC2 PWWP2B ATP2A2 APLN ZNF490
CR2 DCLRE1B MRPL43 UBA3 TCEA1 ELMOD1 FOXA3 KCTD17 SCAI ISCA1 SLC7A10 CHAC1 MYL11 POLR3D PLXNB3 RPS14 TRIM62 LEPR LMAN1 GLDN MED24 C14orf93 GAB1 MEI1 PPP1R7
MAPK1 PYGO2 ZNF611 PIH1D1 ANKRD42 ZNF431 BTLA SPOCK2 FSTL3 FCSK P4HA2 DOCK5 CACNA2D2 IQGAP2 ZC3HAV1 SPATA33 SYTL2 UGGT2 MRPL42 EIF4A1 TMSB15B ZNF496 UBE2R2 S100A11 RSRC2
DPY19L1 DNAJC30 TEX44 HOXC12 TNFRSF10D TENM4 TMEM168 HAT1 LMO7 ZNF28 TRAK2 PEBP4 EXOSC8 GNL3L SLC35B3 THAP10 GALK2 MAK RNF220 SF3B1 RBM22 CD9 PRIM1 LLGL2 CXXC5
ZBTB3 PACC1 WDR70 CADM4 SSTR1 IDO2 MRPL51 CCDC24 GRIK1 DHPS IGKC ANKS6 CCDC191 TMEM116 PSME3IP1 CRLF2 MTF2 FBXO43 TCHP DMRT2 MTREX TSPAN16 TERF2 PDE6D ZNG1B
TNNI3K GPALPP1 GADD45GIP1 C1QL4 DNAJC5 PDX1 ZNF280C MYBPH CTSB B3GALT6 METTL15 MON2 UBA1 CUTC WDR35 ARV1 SCNN1G DYNLL2 CCDC186 SLC35D1 MKNK2 WHR1 CCDC33 MED13L CLCN4
MID1IP1 ICAM4 MAT2A MORF4L1 NREP CHMP4B MATCAP2 PRNP HSD17B10 TBCB HNRNPC LBX1 FSCN1 BEST2 GNL1 KAT2B ZNF487 ZNF367 BLM PPIB SLITRK4 KIAA1143 ERLIN2 TMEM40 FSTL4
WFS1 MEIOB ZNF33B RFX8 RBM28 NCR1 TTC6 EXOC8 MCOLN2 ALPK2 OR52K2 QSOX1 SH3GL3 HDHD2 GMPR SEC31B NDUFB6 DDX54 SOX2 TGM4 RNF40 TMEM115 NAA50 IMPA1 HOMEZ
NQO2 ARID3B THOC6 RELT KLHDC3 EML1 POLDIP3 ZYG11A VRK1 COG3 PRRC2B MMP2 COBL SP7 MBD2 IHH DDX50 ZBTB48 CMTM3 CWC25 ADRM1 GK5 HOXB1 BCAT2 TULP3
CUL5 PIGG IDH3G C21orf58 BGLAP TNFAIP3 RGS16 METTL2A ARL1 RBMX TRIM5 SAMD4A SGMS1 THAP2 SCAPER ZNF625-ZNF20 SMG8 TMEM128 ZNF821 SLC9A3 CFAP69 BMPR1B INVS CEP95 LCE3A
AUNIP PRKD3 GINM1 SDK2 RARG TOMM7 WSB1 STAG3 TMSB4X RBBP6 POLR3C RHBDL1 HYOU1 MMP16 TOR1AIP2 VTN GML PTGER3 PHGDH TOP3B SMC2 SCP2 KLC2 CGGBP1 PDCL
ZNF26 PIK3R6 ODAM PXK CEP19 CALR3 CRLF1 NR4A3 FASN RHPN1 PSMC2 BRICD5 MATCAP1 VPS8 PHF21A CELF3 JAML CHMP2B LRRC27 USP35 SLC39A1 PCDHGB2 TMC4 FAM187A PPAN
CXCL2 PIK3CB ZDBF2 TANK CCRL2 SDF2L1 DTX1 CEBPZ KLK1 STRAP KCNJ15 MMS19 STRADB NSUN5 DBNDD1 OLA1 SPG11 VDAC2 SPDYC LPCAT3 TPPP IGFBP5 BLK ANXA2 ZIC3
ALAS1 TARS2 B4GALNT3 THBS1 RUVBL2 CPSF6 TNS3 HOXA9 ERICH5 SETDB1 UBN2 CHRM2 NFAT5 HPS6 CLN6 FSCN3 FZD1 DDX56 EXD2 FOXO4 GANC PHLDB2 SHROOM1 HMGCL PSMB3
PDGFRB TPM3 CCT6A PCYT1A LARS2 PDP1 LGALS9 PGAP4 AASDHPPT OTOP1 ANKRD53 DARS1 SDK1 CCDC196 MST1R GLI2 RNMT CD300A RGMB STX8 ATP8A1 RASAL1 MAGI1 EEF1E1-BLOC1S5 RNF41
DEPTOR TMPRSS4 MYH11 HSPA6 C19orf12 ZNF75D SOWAHA ZNF559 H2BC14 YIPF3 SRPK1 GABARAP EMC4 USP12 ABCB8 GAL3ST1 SYNGAP1 PRELID3B NLGN1 RIMOC1 CATSPERZ CORO1C PET117 ZNF280B OLFML2A
ARPC2 CCDC146 PRR14L SVBP RMI2 CMTM8 VPS51 LOXHD1 AP5Z1 VPS9D1 FGF12 CFAP77 FEZF2 SMAGP ANXA5 ENO2 PCBP4 CKAP5 DNMT3B NOL3 SEPSECS CHAMP1 NOVA2 SAR1A SLC25A3
MPZL3 CEP97 TMEM94 PGD VASP ADAMTSL5 ALDH3A2 CFB VDR G6PD ACAP3 GLRX5 ATP11B PRPH CPTP CHD9 TSNARE1 PIGZ FBXO42 GAA GALNT3 GSDMC AIDA ST8SIA5 ADAMTS7
HADHB DCTN4 ITGAX RBBP8NL GPC2 SEC16B LRRC26 MLF1 EDNRB PLIN5 TREM1 LTO1 TMEM140 MAEA TTC19 PPFIA1 USF3 ACP3 C2orf68 CDK2AP1 CEP131 NT5C2 STKLD1 KIF2A FAM110A
YPEL4 POM121C CPD TOGARAM1 HOXA4 ACTR10 CREB3L4 RAB5B VMP1 ACTR3C NNT RIDA SCAF11 D2HGDH CENPH ZNF576 TNFAIP8 PMF1 OTULIN SF3B2 PIGF CNPPD1 RASSF3 GABRB3 SUCLG1
ZNF420 MAPK8 MPIG6B TRUB1 GIMAP1-GIMAP5 DACH1 TNXB TSC1 ANKRD33 CSTF2 KCNJ11 IRS2 TRGV3 NRXN2 PNPLA4 CALM3 NTAN1 KLHL28 CDK18 CUL2 CLHC1 DGCR2 DNPEP ZFP14 ZFYVE1
NEK2 OAT SLC1A1 LAMTOR5 WIF1 KDM6B MPP1 DRC11L P4HTM RPS17 DRC8 TIA1 AKNAD1 HIC1 MYO5C EFHD1 UGT3A1 SERPINI1 NID2 NCLN RPS27 ECI2 TEN1 ZNF321P BFSP1
SLC49A3 SHISA2 ENY2 MPP3 SLC27A5 HIPK2 SLC66A3 RNF19A NBR1 ZNF786 NCSTN IL12RB1 FRZB CDC5L BDKRB2 TAS2R1 STRADA PRR5-ARHGAP8 GFM1 LMBRD1 MIEN1 UEVLD PHKA2 GPRIN1 NADK
PIWIL4 COX6A1 SNRPG ARSG TMED10 RANBP6 DHX9 CHDH DRC9 MEDAG XPO4 CCDC43 C18orf32 DZIP3 ZNF250 CYP2J2 NPTXR GPSM3 USP32 GDAP1 QSOX2 MOSMO CASP3 OCLM LIPG
CES1 ARHGEF40 CFAP418 CPLX2 GTF2E2 HMCES ZNF572 TRIM69 CISD3 APOL4 CCNE2 DGCR8 ZC3H13 SERINC5 ASCC1 CACHD1 INPP5B GATC RNF19B LCK FGFBP3 GJB6 MORN5 EHD1 MDFI
SNED1 DYNC1LI1 TRAPPC13 RIOK3 ZC3H12D CFAP36 NDUFB3 TSLIG3B ADRB1 UROS RNF224 DLG1 TCL1B MYO1C ZNF254 SNAP91 LYPD6 ANXA11 AGPAT1 KCNN2 TPRKB ARGLU1 CLIC2 SECTM1 TIGD5
PDF ANKRD29 UNC13D RAPGEF2 STAT1 FAM204A GTF3A SECISBP2L MAB21L3 ABHD14B WDR19 PTPRCAP KCNN1 EPN3 MEIKIN GPX1 INO80 HAGHL C3orf52 ADORA1 ZBTB9 NOC2L CFAP96 UNC119B IFITM1
BBC3 ARX HSD17B4 HELB KCNH1 OR4D10 SLC35B2 SPPL2B MSL2 POLR2H FMNL1 FZD2 RNF168 CNOT1 ZNF418 CANX PPP2R5C SNAP23 ELOVL5 ZNF641 METTL23 PRDM15 TSHR GNB1L C6orf120
NOXO1 SSH1 CARMIL1 TRAP1 TXNL4A CSTA ALKBH5 WRN PSMD9 CD19 PRSS3 ZSCAN12 RECQL5 HNRNPDL MFHAS1 IFFO2 IGF2BP2 USP45 WDR55 BCAS1 CXorf58 STAG2 NUDT1 ZCCHC7 NUDCD1
ZZZ3 GCNT3 DYNLT4 ARL16 LTBP2 RAB9A CDC37L1 ALPL RNF14 KXD1 EEF1A2 ERI2 C2orf92 CCNL2 PCDHGB7 KSR2 NUDT14 ST6GALNAC6 SLC38A12 EID1 ARPIN-AP3S2 SLC1A6 ATF3 ORC6 GTF2H2C
AKAP8 FRG1 ARHGAP28 STIP1 RPA2 GALM SLC17A4 ACTR2 COPS3 HEXB PRKAA2 PRKCE TMEM170B ERMAP ATP5F1B ZNF691 GSK3A ZNF761 EIF2B2 CFAP206 KBTBD2 RRM2 LRRFIP1 UBE2J2 MESP1
NBPF15 NINJ1 RIMS1 NR4A2 PCNX3 CISH CTSH WIZ ATP5F1A DPF3 RADX HNRNPUL2 ZFP2 TMEM97 LENG1 C11orf68 PRSS27 EIF2AK3 HECTD1 CDV3 CHCHD2 ALDH6A1 ANXA9 FAM186B MUC5B
EIF3I NR1H3 GFPT1 CA3 PLXNA1 ATAD5 ANTKMT RAB8B ZNF862 SEMA4G MYOM3 MAU2 SP100 ITPKC SNX6 PLTP CHTOP CT62 TP53INP1 RITA1 TCAF2C TOB2 CCND3 CFAP91 MICU2
BPHL SERBP1 SERPINB1 EMC7 ATP5MC1 TMEM37 MOGS SLC43A2 RAB1B HEATR3 BCR COX6C TOMM6 GPR183 C1QA INTU PKM LBHD1 EPB41L4A NIFK ZKSCAN4 A4GALT NECAB2 SPCS2 ZNF582
OR2I1 INTS8 MYDGF RMDN1 BRMS1 PRPS2 OGFOD3 PPID GCSH TMEM179 UQCRC1 TRIM24 EFR3A SEC22C TMEM50A CSTF2T PRKCD SCYL2 LAP3 RPS3A CACNB2 MYCBP2 H2AC25 FAM133B PADI1
PARD3 GALR1 KCNJ6 POLR2F CMAS NF2 ZNF619 IPMK PHACTR3 MLXIPL TIMM22 PSMD14 TESK2 BCAS2 RWDD2A BCL2L11 AK9 HEPHL1 ETNK2 CCK ZNF805 TGIF1 PDE3A ZNF212 CENPP
ACTMAP CYP51A1 SH2D5 RBIS GNB1 RNF25 OARD1 PRDM5 BTN2A2 CCER1 ADAM15 STX17 ZFPM2 NSD1 ZBTB38 SYS1-DBNDD2 INPP5J COPA NR1D1 UBALD1 ADAMTS1 TRAPPC2L PHYHIP AMACR KCNC1
INCENP INSRR B4GALT2 RSBN1 ADAMTS6 SUMO1 FBXO25 CEP295 GJB7 TNPO2 DLG3 METTL3 FLT3 GRM7 OPN1LW NOX5 LARS1 STARD10 POLR3GL PPP1R42 ADRA2B GALNT14 ERLEC1 CSNK1E FAM120A2P
ZMYND10 CAMLG DCHS2 PPP1R1A ING3 HEXA ZNF485 ERV3-1 EIF2S3 MARCHF2 ARHGEF11 NBL1 PEX13 MPI FABP2 CFDP1 KBTBD4 CKAP4 SGTB ZNF580 RAB1A MGST3 RIN2 MLF2 OTUD7B
RNF34 MDH1 SLC29A1 POC5 DNAH9 FSBP SLC10A7 FAM193B RELB DIP2B NEUROD4 HDDC2 C1orf122 CCND2 IDH3A XRCC6 MICB SERF2 GMFB ZNF517 KATNA1 TPR C4orf46 IL31RA COL12A1
SUN1 TBX2 TEX14 EMC9 ASAP3 MEX3B SMCHD1 ULBP3 ELAC1 IPO13 LAPTM4A MARF1 MAP2K2 CAMK2G TNFRSF8 IFT70B NCAPG HAUS1 ZNF565 NSMAF CD36 DFFA SCN9A ZNF621 ASB7
ANKRD28 PPP3CC ZBTB25 TMTC1 BRD4 MEF2C GGA1 SLC7A5 PROC IL12B CCDC78 VARS1 EIF4E3 SFMBT2 TNK2 ASB16 TAS2R14 SH3TC2 MOCS2 NRROS NAV1 CARF PKDCC IVD MT-CYB
DYNC2I2 CCDC148 PIF1 MYADML2 SLC26A1 ZFAND3 MSMP SLC6A6 MS4A3 ABCB7 CCDC112 GOLGA8N COX7C UPF2 IGHV3-38 TRPC4AP LPAR6 TUFM ZNF397 UBE2I GPRIN3 RBMX2 PRPF3 FLCN SPMAP2L
PIERCE2 TCFL5 HS3ST3B1 WNK2 CCND1 SMYD2 BORCS7-ASMT KCTD18 GCC1 MBD3L1 ITIH2 HAPLN3 PAXX POR TTC39A SH3BP5 SMAD5 ICA1L PLK3 TEX10 MTMR14 TRHDE HSD17B8 TMEM221 THSD7B
ZMYND12 GAD1 CCDC93 ATF5 CHEK1 STAT5B UBE2D3 KCNC2 PLEKHG1 KPTN CDCA7L BDP1 MED11 CYB5R5 CENPU UQCR11 CCDC3 RASAL3 CALY CREB3L1 TMEM60 HACL1 MPV17 PTP4A1 H1-5
CEP72 TSEN54 CREG1 MOCS3 ATF2 PTCRA DOLK YJU2B ACER3 NDUFC2 ATXN1 CHD3 HYCC2 CHM RPL36A ZNF678 GOLGA8M ARFGAP2 SRGAP2C GOSR2 SNAPC4 CTNND1 GRM2 TACC3 SPAG7
FAM135B TRIM44 GPR20 APOM ZFAND1 YPEL2 FAM47E KDELR1 TMEM256-PLSCR3 GALNT1 ZNF713 CSF1R NUP50 HSP90B1 PEX5 TRAV8-2 COLEC11 PLEKHN1 MT-ATP6 CFAP57 FOXC1 NAA10 CLMN FBXL20 DNAJB9
CTTN KDM2A CNIH1 TCF4 ARPIN TRAF6 ZNF155 NEMP2 SGSM2 L3MBTL3 DNAJB14 TRIM59 EIF1 UTP4 CHMP7 UTP18 CRYZ RAB24 DNAJC21 FER NUS1 RHD MS4A18 CHERP SYF2
PDZRN3 CSMD3 TFCP2 CDC14A SMS ATG4C TMEM9B SNRNP40 SEH1L SDHAF1 ZNF415 MANBAL RPL39 CERK MRPS22 SUMF2 GPR12 VIPR2 ZNF319 ZNF473 GSTP1 ANPEP AURKA MNX1 IRF9
DYRK2 PPP1R12A CDK19 C11orf96 RALGDS FAM161B RPRD2 ZNF423 CCDC63 AMDHD2 CCM2 TMEM64 SLC31A1 CRYAB RRP36 QTRT2 ZKSCAN5 ZNF467 SH2D7 SUSD3 FAHD1 SETMAR ATXN7L2 CENPQ SSBP2
STARD3 VSIR TPPP3 CLPB APPL2 COX14 MYBL1 KLF16 LRRK2 MATR3 UST RPL13 BAZ2B TAS1R1 RCOR2 IKZF4 ALDH1B1 KCNA1 IFT140 GLYR1 CCDC28A TRIM52 MLST8 PAPOLA VPS52
ITPK1 MTERF1 FIBCD1 CPNE1 ITPRID2 SAPCD2 SELENOM EIF4G1 ZNF286A TAF5 HNRNPA2B1 IMPG1 DUSP13B DUSP11 STAR TRMT11 PCIF1 PIH1D2 ASAH2B BBS2 GCN1 RBCK1 TOMM20L KAT8 RAP1GAP2
AHR TBC1D20 PIR LGMN ASMTL NRBF2 VPS41 CDC37 BBIP1 NSMCE3 TBC1D8 CDC7 IQCH YKT6 ALKBH4 CERS4 KBTBD6 ZNF592 PPFIBP1 TM2D1 DPP6 CHAC2 SPTAN1 CDC14B PANO1
TRIM45 DCAF11 HERC4 UAP1L1 ZNF331 LENG8 IL36R SLC26A2 SLC25A13 OR5H6 C12orf43 ZNF615 RBM8A ZNF570 HGD ZNF595 PARP10 ARHGAP45 CANT1 FANCM KRT7 DMAC2L ALDH16A1 HGH1 TOR1B
GIPR KIAA0040 PAPSS1 ZNF136 PGM5 TAF9B FAM171B HSD17B2 CHIC1 ZFAND2A FCRL4 KIR2DL4 ENC1 TUBG2 ID2 SLC25A31 RGS5 C16orf95 TSNAXIP1 PDHB NMD3 ORC2 TEX2 F12 FAM229B
BLOC1S2 CLK4 RNASE2 ATP2B4 AMOTL2 CMKLR1 GCSAM MAP2K1 BAZ1A ARID5B ATF4 PRKD2 SZRD1 CACUL1 HBM PPM1B SF3A2 FAM131A RAD51C KAT6A EVPL TRIM3 FOXB2 RPL10 BMP3
IST1 HERPUD2 CDH1 DPH6 SF3B6 FAAP24 SLC35D3 MYL12A SMARCD1 POC1B-GALNT4 LMCD1 SCML1 LRP2BP PMEPA1 TACR1 RND3 COMTD1 TFAP4 SNRPD2 MAGOHB TNR WNK1 TOR2A CSPG5 SMARCC2
MEFV LAMA5 TRAPPC14 NDUFA13 SNRPA CDH22 FGF9 ZNF200 ZBTB37 NUDT22 SSBP1 LRRD1 MED22 PHC2 PDZD4 TBL2 PIERCE1 UTP3 LGALS3BP SNRPE MMAB ISY1 DNAJC17 ABHD10 DNASE1
IFNA8 ERGIC2 C5AR2 NLN SIVA1 KRT18 DBNDD2 RNASEH1 ZNF235 PFN2 FCAMR C1GALT1C1L NRN1 FBXO38 CATSPERB UBQLN4 TPST1 MAPK3 MBOAT1 CYB5D1 CABP4 COG6 TATDN2 TMEM63B MAPK8IP3
ZNF436 GADD45G RPS2 POFUT2 HMGXB3 GOLIM4 MBD6 ZNF433 STAG1 USF1 NKX2-1 ALG10 PGBD1 HOXA7 DELE1 ZNF81 CRYL1 TAP2 DMXL1 HMMR RTN2 STX1A CSGALNACT2 RASD2 SEMA3B
COQ10B INTS4 TONSL TTK FOXO1 MRFAP1 ZNF282 PKIA RB1CC1 EIF3M COL20A1 H2BC18 MEA1 CAMSAP2 CX3CR1 ARFGAP1 VCF2 ATP1A3 KLHL32 ALG6 PSME3 BEST4 SOAT1 TAF6 PEAR1
RELL2 ST13 CIMAP1B MARS2 PET100 FAM181A PIK3C3 WDR76 DAGLA AGMAT ABCA3 IGFN1 KLRG2 GALNTL6 LAGE3 WWC1 DNAJA3 SLC27A4 CPNE6 TUBB4B KTI12 CASP8 GHRL HIGD2B ABCA4
DTX2 COX4I1 GHITM MEIS1 NWD2 CNNM4 TLE5 TRUB2 MTIF3 MMACHC IGSF23 LPXN COX5A BLZF1 GIPC2 HADHA HDDC3 USP53 ABCC10 COL21A1 GNAI3 FBN1 KLHDC2 SWAP70 ZDHHC12
FAM185A EEF1E1 SNX20 ECD MACROD2 FHIP1A SHROOM2 A2M EMC10 HEXIM1 MUC13 ANKRD63 TMEM117 NAA60 AMBN RXFP3 PHKG1 ZSCAN9 MATN1 PTPRE ZNF711 DRC2 STARD3NL RAB30 CEMP1
MARCHF3 IRF3 NUMA1 CARTPT C11orf52 KCTD13 HES6 CASP9 DNAI7 ZNF605 CCR7 CD46 ANKRD17 STEAP1B ZC3H7A TMED2 PFKL CEBPE HSPH1 TM4SF19 METTL16 ZRANB3 GUCY1A2 CATIP EFCAB5
MYO15B KANK3 CCDC14 TLNRD1 ZNF230 UBAP2L WDR3 CTCFL BTN3A2 TATDN1 DVL1 HAVCR1 ZNF697 BZW2 HTR2A WDR5 ENTPD8 POLR2D RHOV NT5C3A ASXL1 SAMD13 GMNC PALD1 MRPS11
SLC24A1 DNASE2 SRMS ACSF2 G6PC3 FAM81A ZAP70 FAM117A DTD1 SLC27A1 TRIM66 DECR2 CASTOR1 GNA12 FGFR3 ERN1 SYCE3 POU5F1 EIF4E1B DHX29 SUCLG2 SNCB SCARB1 USP16 PAICS
DENND10 ZNF566 CWC15 FGD6 KCNK17 EHMT1 ANKHD1-EIF4EBP3 SLC2A12 WNT2B CEP55 TCAIM ADCK2 CRACR2A FAM9C VPS45 EPB41L5 SLC44A2 C10orf67 TTBK1 VIT GNPDA2 VMA21 DGAT1 C9orf78 PTGS2
CBR1 CENPM ELF1 MSH3 IRF2BPL NEDD8 OR2V2 PRSS16 SNTG2 PLCL1 BMP6 GLCCI1 NLE1 TADA1 CBX7 ENAH LYPD1 PPA2 BCL2 SPMIP11 RPIA SLC7A2 NDUFB11 SSPOP NABP1
KALRN AKT3 SELENOI CNDP2 RPL31 RFC5 RERE CCR10 FAM13C RPL7 CYB5D2 MBOAT2 TNIP2 HHATL WDR7 MRFAP1L1 FBXL8 PIGB MBLAC2 CEP63 NHLRC3 GOLGA7 MTTP SLC7A6OS NOL10
CAST PPP3R1 CCDC28A-AS1 UBC CPLX1 DYNC1I1 PSMG2 TMEM14C SOS1 BAP1 RHOC OTUB1 SEMA5B ZNF792 VPS25 TMEM202 MED4 RPL37A TARS1 TMEM45B TRMT5 PPP1R2 BUB1B DBF4B INTS3
ZNF541 ZNF224 DPYSL4 DLAT COL1A1 MRPL11 SLC9A8 RNF138 TRPS1 C6orf62 SEC13 TMEM62 ZNF581 ZMYM3 IPO11 SRBD1 ANXA8 ZNF530 RAB32 TRAV13-1 CCDC121 EZH1 RABL3 CD48 H1-2
C20orf144 GAK SCN8A ASCC3 PCDHGB1 NUCLEOLIN BTNL9 CDK10 DAPL1 SYT12 EPS15L1 SLC7A7 TPM2 MRPS6 RASGEF1B CCNL1 ABHD17A G6PC1 CCR3 HPN SEMA4C RAC3 HNRNPUL2-BSCL2 ARF3 EP300
BICC1 SLC8A3 MRPS27 SCG2 UBE2C CD47 MOB4 LAMTOR2 HIBADH ZSCAN16 ZNF19 LILRA4 AQP10 NPHS1 ATP8B1 DBNL FADS2 PLOD2 ZNF573 TPM4 FKRP AMER1 RPS13 EMC1 GLS
FAM86B2 AHCTF1 GEMIN5 SHISA9 BCL2L1 VPS13D EEF1A1 RBM44 ZNF219 UTP6 UQCC5 DLX2 GHR FRRS1L MASP2 CPNE7 CD300LG RUFY1 AGO2 FBLIM1 ZBTB1 ANKRD49 TMEM123 EEIG1 TRIM25
CHKB PCDHB14 H2BC9 NUDT13 CEACAM5 RAI14 DYRK4 MRPL18 C8G SNTB1 PPP1R35 PIN4 MTUS1 PDE4B NAT9 EXOG MRPL24 SMC6 BPGM XPR1 SETDB2 TXNL1 INSM2 MS4A5 KRTAP16-1
OTUD3 NCOA2 COX20 CHCHD5 MSL1 SOX13 HHAT BCDIN3D RCHY1 SAAL1 TAF1A UBAP1 KDM5C TBX15 TINAGL1 CYB561 BCOR GRK5 IFT70A C1orf226 YBEY ANTXR1 KIRREL2 BARX2 MUC3A
GAS2 CD72 ERCC5 KCTD1 IPO9 CCL3L1 CRY2 MYADM EPCAM RRS1 ACP7 DSC2 ZNF221 GCC2 CCNDBP1 DROSHA KCTD19 RASA3 C9orf85 SYT11 NANOS1 TRIM35 TMEM238 FZR1 PSMB10
CFP SPCS1 CYP4B1 ST6GALNAC4 BTG2 ZBED6 TLCD4 CENPT CD59 ARHGEF19 SYNJ2BP-COX16 LETM1 KIF3B CSRP2 CES4A GPR17 PLPP6 LRRTM3 TBC1D13 NARS1 KHDRBS1 BUD13 ZNF189 TLE6 PLEKHH3
SLC25A25 RFTN1 GNAT1 FBXL19 TSPAN10 ULBP1 FUT1 MRPL44 CDK5 S100A7P3 UBASH3B MST1 MTM1 BLTP2 RUNX1T1 SPNS2 LPCAT4 ATPSCKMT GALK1 PPP1R15A PUM3 GRIN2A CHKA SNX33 STAP1
INTS12 DNAH14 PSMD3 TAGLN3 ZMYM1 TM9SF4 RBM15B CDH15 MACF1 RAP1B MAT2B AOPEP ZNF396 ZNHIT3 AP5M1 ZNF528 MRPS7 B3GALNT2 TRAJ26 MRNIP RRP7A SASH3 APBB2 CHAF1A ODR4
PMPCB ELAVL3 IL17RA ATRAID ARF6 SIRPA MRPS10 PARS2 SLIT2 KIAA0319 CTNND2 CORO7 FCGRT STK26 TIMM8A AQP7 GATD1 LRRC10B CNTROB ABCD1 SLCO2A1 IFT88 PLXNB2 CFAP74 RAB12
ZNF430 ANKRD54 PIN1 ATP23 ZNF782 LNX1 INF2 NMBR SLC9A9 CHD1 RSBN1L IL17RE ZNF816 CHGA NSUN3 SYNPO2 NSD3 SULT6B1 ZNF710 PSMA2 ZNF2 SH3BGR OAZ1 MYCBPAP ETV7
KLF7 TSNAX-DISC1 GLYCTK PSPC1 ZNF684 POLR2C SOX30 NCKAP1 MAFK QTMAN PPARA PHLDA1 KLK4 ZNF383 WDR72 CC2D1A MILR1 DCUN1D1 KRT86 TMEM198 TAPT1 ALDH9A1 ADTRP ZNF407 SCRN2
MLPH RPE RAPH1 MIMS1 ATP8B2 HAX1 RC3H1 GTF3C2 MORC1 PLA2G6 PRKCQ C1orf198 EGLN1 LRRC25 BCAM ARHGAP21 VANGL1 TMEM258 RNF183 PLAAT5 LNPK WNT5A FAXDC2 NVL CCDC192
SYT10 ZNF704 COMMD7 EPHA6 MRPL14 METAP1D KCNA2 GULP1 KIAA1671 MTFR2 TBC1D7 ARSB KCNJ1 ZC3H6 EIF1AX UCHL5 ZNF878 SELENOP CDC16 DNAI1 UCK1 C1GALT1 UCHL3 AGBL3 EPC1
EPHX3 TANC1 CAAP1 CCDC110 CD99 SCN5A RFX1 EI24 NAGA SCG5 ATP5MF OSBPL2 ITGB1 TMEM256 FANK1 ZNF121 KPNA6 PSME1 TMUB1 HSD3B7 GNPTG EPHA2 IRS4 GPC6 MRPS33
PEX11A TET2 SLC30A3 CHORDC1 ALKBH3 ALKBH6 MGME1 SSR3 ABHD12 H4C1 COPS2 MBTPS1 DLX1 MPEG1 ATP5MC3 INTS10 VPS39 VWA8 SLC4A1AP SDHD IFT27 ZNF571 TEKTIP1 SORD ANAPC5
GPX3 NACC1 SPATA7 RHOQ ZFPL1 LY9 MEPCE CWF19L2 RNF20 SLC6A4 BARHL1 CYP2W1 IL17RC GFRA1 VASH1 GRIA4 VPS13A ZYG11B PLCXD2 MSANTD1 MPHOSPH8 PAFAH1B1 SCAND1 FLOT2 MIF
MFNG TMPO MYD88 CGRRF1 SNRNP48 CCDC102B NUP35 STK3 NELL1 SHH NPR1 C9orf40 CLIC4 LAPTM5 NEMF SEC11A STMN1 KLF5 TMEM106B ATP6V1A TAB2 PINLYP ZNF439 GRPEL2 ING2
TM9SF2 TXNRD3 ABCB9 GPR39 AGAP2 IDO1 EIF4EBP2 SAMD8 HCK TXNDC12 YPEL3 NDC1 CD300LF STMND1 INO80C LCA5L RNF24 TUBGCP4 MCC REEP5 CYTH2 KLHL40 LMAN2 ZNF185 ZFP36
PEX19 HCFC1R1 SRXN1 SRSF3 DDX60L RIC1 KLK15 MAP3K11 RNASE6 SOCS4 NBPF19 NAGLU AGR2 GIT2 EARS2 ATM ALKBH1 MYOZ3 CUL4B RAD9B ACAT2 ANKRD20A3P MAF1 EIF4EBP1 LSM7
SPAG4 PTER PNMT SKIC3 TRAPPC6A NFKB1 NTM TMEM185B SURF6 GTPBP4 LRRC74A ACSF3 HMGA1 WRNIP1 P2RX4 ZNF320 YARS2 GTF2A2 S1PR4 HHIP FXN SLC39A11 SEC31A DNAL1 PLD4
CMTM4 AP4M1 CKLF-CMTM1 SHLD2 ZNF778 BRI3 NUP107 LARGE2 C11orf21 FAM220A COX7A2L MZF1 TBC1D30 NICOL1 MYO15A FBXW9 CYTL1 CTXN1 ASB9 MAF FSTL5 TRAPPC10 KIAA1958 ZMIZ1 SNRNP25
UBAC1 NUP98 LIX1 CENPN C8orf82 GALNT2 CRABP2 PLEKHM1 TZMP1 ZNF774 ZNF426 PTH2 RPLP0 VPS4B PRIMA1 ZFP28 TECR TFIP11 POPDC2 ZIC1 ROMO1 GSX1 RPL22L1 MX1 TAF7
CD180 BOLA1 TBCC USP37 ZNF700 PEDS1 MROH5 GCLC NUP155 C3orf85 PARPBP SLF2 ZNF292 TOP1MT CASC3 NME1 SLC25A6 PBLD PPM1K ADIRF SLK CYB561D2 DLL4 SHARPIN IZUMO2
COX19 RBFOX3 GGN ZNF563 TG BMP8A PEX6 LIPA NKAPD1 SLC2A6 PLOD1 VLDLR SREK1IP1 SESN3 DHX33 MAP3K10 VAT1L UNK YTHDF1 THBD LCN12 RAB26 FARP1 PTPN1 DHX36
CDK13 RNF112 TOX4 ACKR3 ITGA3 WASHC4 PAX6 GTPBP3 MYNN IP6K1 CYP3A7 PDE1C REXO5 PUF60 ADAMTSL3 TET3 TRAF1 CIAO2B DAAM2 ELP2 IQSEC1 KGD4 TTC23L ZNF658 PIK3R2
SMG1 CYP2U1 CMTM6 TRABD2A RBBP5 PDZD8 TTC24 SZT2 MCUR1 SLC35B4 ATG3 GATAD2B UBXN2B TGFB3 SST NUP42 PRDM1 PDP2 SPMIP4 ZBTB12 NACC2 UPP1 RPA3 PCOLCE2 SUCO
PPP4R4 CERKL ZBTB20 KLHDC4 CHRM5 NICN1 TFDP1 HLA-DPA1 KRTAP10-6 GLRA3 NRM CCDC9B SLC61A1 CRYBA2 SHMT2 CAMTA1 PNISR OCM2 AGTRAP THRA ZNF304 ANKRD33B ZNF865 P3H4 PRDX1
EPHA4 FAM24B TSC22D4 FAHD2B ZNF506 RCN3 SLC11A1 FST GSS ELOVL1 TMEM14B PCGF5 OTOP2 DIABLO NAA40 AMD1 LGI4 G3BP1 CLTA ZNF781 TMEM167B C19orf47 ACTR5 QSER1 RRAGA
HBP1 PTMA HDGFL3 ARRDC2 ZNF181 ITPR2 STMP1 BCAR1 RAB6A PSD APRT HACE1 HDAC5 NFATC2 CEP41 SHANK2 KIF1B PDCL3 TMEM266 PLPP2 GBF1 UBXN1 NIPA2 PAX5 BAIAP2
ATP5PB RAET1E RABEP2 SPATA2L BRK1 REXO1 FRMPD4 BCL9L TLK1 PTPRN HS2ST1 RAB43 ROPN1L ZGLP1 SKI PHLDA2 KDELR2 TM9SF3 SLC2A11 TMEM125 NAA25 ENSA ANO9 KLHDC8B OPRL1
LIMA1 E2F2 ATP5PD RMDN2 ACE ASTN1 DYNC1LI2 N4BP1 WDHD1 PRPF31 TLR5 BCLAF1 FZD5 SEC24C TTC21B PLCB3 ZFP36L1 SAFB2 LONRF1 PEX11G ZNF732 DCAF6 MANF TMTC3 HRH1
YWHAQ SHPRH MRPL30 SNRPC NDUFA10 RABGGTA RHOG CCDC126 HCFC1 FASTKD1 GLIPR2 MORF4L2 PPA1 GPR63 CFAP300 ZC4H2 FILIP1L AGMO NDUFA1 XG GOSR1 TRAV41 IL11RA PIM2 BNIP3L
GPATCH4 UMAD1 KHNYN HSF2 ZNF540 SESN1 ITPKB BAZ1B DNMBP ZKSCAN2 GID8 HELZ BFAR FDXR RABGAP1L C19orf48P TIMP1 BACH1 TSPO PDCD4 PRPF39 AGFG2 KIF21A DEPDC1B FBN3
MCUB VWC2L VIRMA RETREG2 SMARCE1 CDC26 DHX57 LIG4 NKX3-1 KDM3B VPS50 ACOT6 DOCK6 SUV39H1 COX5B FAM171A2 SRP9 VWA1 RPUSD2 SLC35B1 VIP TNFRSF21 IFIT3 MRPS9 TCEANC2
NDST1 TIMP3 MTA2 COMMD1 IL17RB MRM1 OIP5 SINHCAF HOXA3 IRF8 NUFIP2 SARDH MX2 TBCE SSR2 MRM2 TEAD3 CDH13 SMARCA1 CIAPIN1 OFCC1 HID1 TSC22D1 BCS1L KRT36
PROCA1 PDCD1LG2 ZNF79 RASEF PXMP4 TPRG1L NUP93 LAMC2 SLC22A17 C1R CCNJL CDKAL1 SLA CETN3 KIF20B CD163 SLC5A1 DCLRE1C API5 SFXN4 FRAS1 POU3F2 DHX30 JMJD8 CAMK2N1
PAFAH1B2 NKIRAS1 LMBR1 CAMP PTPRA ATP5MJ TMEM126B COIL EMX1 DDI2 HAL DLG2 RFK PROSER2 AUP1 RBPMS C1orf87 DCBLD2 RAPGEF1 IL18R1 UMOD SMIM7 NDUFB8 PTPN4 HESX1
ZNF674 IGF2 BCL7B ABCG1 WDR97 MIP SNRNP200 MAGEF1 PLEKHA7 ERI1 ACSL6 TRIM21 ALS2CL SMIM17 SIRT6 FERMT1 CMSS1 H2BC3 DIS3L2 RSRC1 TBX6 ALCAM OLFML2B C15orf40 ZNF23
EDEM1 ARHGAP30 CAPNS1 AIF1L CA8 MRPL20 TLR4 EP400 CD55 ZNF239 ZNF419 UBP1 PRSS21 COX6B2 ZDHHC6 LCP1 FKBPL CBLN3 SLC25A37 RASL11B FRMD3 ARHGAP27 POLA1 SLC2A4RG LIN37
PGCKA1 NRBP1 SIRT7 RASA2 LHX4 ZNF625 REV3L ZNF324B XPNPEP1 YBX1 CR1 PLAC9 LXN ZNF567 HOXC9 PIAS2 NUCB1 GNPNAT1 MCM3 SYT17 TERT KMT2E TRPM7 PRAME COX8A
UBE2A OSCAR MXD1 ANO7 HSPE1 ACTR1A VPS72 SEM1 PLCH1 NFIB DGKI TJP2 DNASE1L3 TMEM161B STX11 MR1 SRPRB NTPCR FEZ2 LLPH ADNP HIP1 POLG TNRC6B TMEM222
SCARA5 SGSM3 GFRA2 ZNF169 RIPPLY2 TAF15 CCDC82 ATXN7L3 ATG2A CNIH2 SYT8 HERC1 LSM5 UFM1 NCALD SRSF10 ZC3H8 PLSCR3 RPS6KA1 LILRA5 ZNF502 ZNF839 CHRNA4 IFI35 ARL4A
CHSY3 PNPLA7 NAALADL2 BCAS3 SLC39A8 CHIT1 HSPG2 MVK THEM5 KSR1 SENP5 PRKCA TMEM223 PPP6R1 LCE2C SDSL LGR4 AGPAT4 HTATIP2 ACBD6 DNAAF10 LZTS3 CYSLTR2 MRPL15 NCR3LG1
CA11 AQP6 SFXN2 ZNF334 HCN3 IGFBP2 SPX AKIRIN2 GALC SLC37A2 SMC1A NUDT3 PITX3 BTD TUBB2B PRKCH EFEMP1 ZNF280D PIP5K1B UBL7 GSE1 ZNF550 EPRS1 NT5DC2 SCLT1
CLEC2D ZNF7 ESRP2 STAT6 H2BC11 ASNS SLC9C2 TMEM8B PCDHGA11 WNT3 SAXO5 NOL7 TYW1B STRN3 NSUN7 DDX39A GPRC5A GPR132 VCF1 TECPR1 C8orf74 SNX4 KLHL30 SPICE1 WDR31
MS4A6A SHE SFMBT1 ZFYVE28 ARL5C CCNB1IP1 RUSC1 NASP INTS6L PRCP ZMYM4 SULF2 FIG4 ZFP91 CHCT1 TNRC6A C16orf54 ATP6V1H TBC1D31 BHLHE22 PSMD1 CAV2 MDGA1 NENF COXFA4L2
LAMA3 RFC4 EMILIN1 HACL2 UBE2F MT1E MTHFD2 EMD HNRNPH3 EFNB1 TMEM25 DEPDC1 LRRC37A3 VRK3 MAN2A1 BCAN EIF3F ADAD2 TFAP2C CHCHD4 CASZ1 TRAV26-1 SLC25A22 ATP2B3 NFAM1
CCDC125 TBC1D24 SLC12A8 METTL21C PPWD1 DEF6 ZCWPW2 LPP TAF1C PSMG3 CTSV UNG POMP SOX17 ECPAS CALN1 EMILIN2 PPP3R2 ECI1 TBC1D12 KLF15 ROR2 SRCAP PLK5 GFOD2
RECQL UCP1 TANGO6 SH3D19 ASH2L LRRC63 HOOK1 ZMIZ2 ICE2 MUC2 CSTF1 ILK SPTA1 SEC61B XBP1 ANKRD9 NUPR1 PHKB ZDHHC14 TXN SLX4 MBOAT7 HSPB7 TAFAZZIN VEZF1
MAP3K13 TNFRSF18 PRDM6 TICAM1 MED8 KCNQ1 RPL24 USP36 SPP1 TBC1D19 GFRAL DNTTIP2 DAZAP1 ITGA5 CIBAR1 METTL13 INO80B LINC02914 LCE1A NCKAP5L NDUFAF8 DOCK9 LAMTOR1 DIRAS2 FAM8A1
CD84 P4HA1 CPB1 SPATS2L POLR1A SLC25A12 MYLK PDGFC ZNF444 HPS1 DNAJC13 FAM228B GNB3 KATNBL1 KLF3 KIF4A SLC35A4 ATF7 WNT11 PROM1 SERPINH1 RRAD PTK7 DYNLRB1 TES
TRMT1L FRS3 HEG1 HLTF LVRN PCSK7 BMERB1 ARPC5L PHLDA3 OMP GPX6 GRIN2D SLC66A1 CHPT1 RIMS4 CBFB ZSCAN25 GNMT BAIAP3 PLPBP RBAK CLP1 STK4 PPP1CC RPS24
FIP1L1 PRELID1 IRF2BP2 CIMIP5 NLRC3 CHRD AKR1D1 ARHGAP44 MSR1 TIMM21 CD226 CTSZ CDS1 RFC3 CCL27 KRTDAP NSA2 CHKB-CPT1B ANKIB1 GRM4 FAM199X RNLS NUDT15 DPH7 CMBL
CAB39L PIMREG NCOA1 CPNE4 NYAP1 PLD1 PIDD1 FNTB DHRS13 BLTP3A KRT77 PDHX GMNN ZNF771 ZNF17 CDH20 PCM1 ANP32B FEZF1 VAX2 SMIM10L1 USP2 SCN4A TMEM175 NAB1
HCRTR1 ZNF616 B3GAT1 ZP3 PIPOX RASIP1 PARP4 TAF1B POLRMT FYB1 TMEM272 THEM4 SLC19A3 STXBP2 RAD17 RCN1 PCNX2 THAP9 NAA16 LIMS2 FNDC5 SLAMF7 ADAM17 MYOZ1 TMEM208
GADL1 EXT1 NSG2 PRRT2 C3orf36 PTGER2 TBKBP1 KDM1A M6PR CYTIP DDAH1 NOTCH1 NPIPB2 HDAC6 RPL10A MTO1 SNTA1 DCAF17 HMGB3 COX7A2 PDCD6 MMADHC PCSK5 PPARD SCG3
VHL SCML4 LCN15 ZEB2 PAFAH1B3 NUAK1 HR RFC2 ARHGEF6 TMEM237 PDPK1 IL4R GPD2 RALGAPA2 MCM5 ZNF688 ZNF441 RPS9 RAP1GAP SPIRE2 SMARCD3 SHBG BCKDK ACTN4 PWWP2A
APAF1 ZNF468 PGAP6 COPB1 TRPC4 DOK1 BPNT1 TBC1D22A PLEK ADGRG3 KLHL21 MED15 HECTD3 KDR SYPL1 MYO7A C1orf210 KIAA0930 LCN10 GNAS PI16 PTPMT1 PGS1 DGKB PIGS
BORA TPM1 SENP6 CWC27 LYSET FARP2 DDIAS ZNF827 ZNF460 PITPNA OSBPL1A CRHBP CRTC1 HSPA9 LTB CUBN PSAP ZBTB46 ZNF510 MPG ATP6V1C2 TIE1 SAV1 LBX2 ISG20
CKAP2L AIG1 ISG20L2 MPND ST3GAL1 TPP2 NAP1L1 LRP11 RNASEH2A MTPAP TUT1 PITHD1 STIM2 SRD5A3 SLC2A5 KLF4 CCDC185 MRPL28 ZNF213
